oxidative phosphorylation
Caenorhabditis elegans, Gene Ontology annotations

The phosphorylation of ADP to ATP that accompanies the oxidation of a metabolite through the operation of the respiratory chain. Oxidation of compounds establishes a proton gradient across the membrane, providing the energy for ATP synthesis.

Identifier: GO:0006119
Synonyms: respiratory-chain phosphorylation
Parent terms: is a aerobic respiration
Child terms with annotated genes: aerobic electron transport chain (55); ATP synthesis coupled electron transport (55); proton motive force-driven mitochondrial ATP synthesis (9)
Aspect: biological process
Evidence codes: IEA electronic annotation; IMP mutant phenotype

Genes annotated directly (1):
- clk-1 (NADPH-dependent 3-demethoxyubiquinone 3-hydroxylase, mitochondrial): involved in, IMP PMID:16920626

Genes annotated directly: involved in, IEA (5):
cox-6A, cox-7C, cox-4, cox-5A, ctc-1

Further genes annotated to more specific terms (57):
- cox-5B (COX5B-domain-containing protein)
- ndua-1 (NADH dehydrogenase)
- ctc-2
- sdha-1 (Succinate dehydrogenase)
- nuo-3 (NADH dehydrogenase)
- lpd-5 (NADH dehydrogenase)
- gas-1 (putative NADH dehydrogenase)
- atp-2 (ATP synthase subunit beta, mitochondrial)
- nuo-1 (NADH dehydrogenase)
- cyc-2.1 (Cytochrome c 2.1)
- R53.4 (Putative ATP synthase subunit f, mitochondrial)
- ctc-3
- nuo-2 (NADH dehydrogenase)
- isp-1 (Cytochrome b-c1 complex subunit Rieske, mitochondrial)
- ND6 (NADH dehydrogenase subunit 6)
- asg-1 (putative ATP synthase subunit g 1, mitochondrial)
- hpo-18 (ATP synthase subunit epsilon, mitochondrial)
- nduv-2 (putative NADH dehydrogenase)
- cyc-2.2 (putative cytochrome c 2.2)
- sdha-2 (Succinate dehydrogenase)
- R04F11.2 (ATP synthase F(0) complex subunit e, mitochondrial)
- nduf-2.2 (Complex I-49kD)
- ucr-11 (Cytochrome b-c1 complex subunit 10)
- atp-3 (Oligomycin sensitivity conferral protein)
- ndua-7 (NADH dehydrogenase)
- mev-1 (Succinate dehydrogenase cytochrome b560 subunit, mitochondrial)
- ndfl-4
- nduc-2 (NADH dehydrogenase)
- nduf-6 (putative NADH dehydrogenase)
- ND4 (NADH dehydrogenase subunit 4)
- C16A3.5 (NADH dehydrogenase)
- ndub-6 (NADH dehydrogenase)
- ndua-8 (NADH dehydrogenase)
- CYTB (cytochrome b)
- asg-2 (putative ATP synthase subunit g 2, mitochondrial)
- nduf-5 (NADH dehydrogenase)
- sdhd-1 (Putative succinate dehydrogenase)
- ND5 (NADH dehydrogenase subunit 5)
- ndua-13 (NADH dehydrogenase)
- nduf-7 (putative NADH dehydrogenase)
- ndua-2 (NADH dehydrogenase)
- ND2 (NADH dehydrogenase subunit 2)
- C14B9.10 (Complex III subunit 9)
- cyc-1 (Cytochrome c domain-containing protein)
- ndua-5 (putative NADH dehydrogenase)
- nuo-5 (NADH-ubiquinone oxidoreductase 75 kDa subunit, mitochondrial)
- ND3 (NADH dehydrogenase subunit 3)
- ndub-2 (putative NADH dehydrogenase)
- F45H10.2 (Cytochrome b-c1 complex subunit 8)
- R07E4.3 (Cytochrome b-c1 complex subunit 8)
- ndub-3 (NADH dehydrogenase)
- ND1 (NADH dehydrogenase subunit 1)
- nuo-4 (Deoxynucleoside kinase domain-containing protein;NADH dehydrogenase)
- T02H6.11 (Cytochrome b-c1 complex subunit 7)
- T27E9.2 (Cytochrome b-c1 complex subunit 6)
- ndus-8 (putative NADH dehydrogenase)
- Y57A10A.29 (Succinate dehydrogenase assembly factor 2, mitochondrial)
